# histone H2AXY142 kinase activity (GO:0140801)

Organism: Homo sapiens
Source: miEAA, GO Annotations indirect mature

microRNAs (13):
- hsa-let-7a-5p
- hsa-let-7b-5p
- hsa-let-7c-5p
- hsa-let-7e-5p
- hsa-let-7f-5p
- hsa-miR-100-5p
- hsa-miR-16-5p
- hsa-miR-193b-3p
- hsa-miR-21-5p
- hsa-miR-30a-5p
- hsa-miR-30b-5p
- hsa-miR-423-3p
- hsa-miR-505-5p
